Organism: Mus musculus
Source: miEAA, GO Annotations indirect mature

microRNAs (6):
mmu-miR-124-5p, mmu-miR-1929-5p, mmu-miR-1958, mmu-miR-26a-5p, mmu-miR-34a-3p, mmu-miR-34a-5p

microRNA set: cerebellar Purkinje cell layer structural organization (GO:0021693)
